abnormality of the vagina
Homo sapiens, Harmonizome dataset HPO Gene-Disease Associations

An abnormality of the vagina. (Human Phenotype Ontology, HP_0000142)

Link: http://compbio.charite.de/hpoweb/showterm?id=HP:0000142
Set type: phenotype
Association: gene-phenotype associations by mapping disease genes to disease phenotypes
Measurement: association by data aggregation

Genes (66):
- ARL6 (ARF like GTPase 6)
- B3GLCT (beta 3-glucosyltransferase)
- BBS1 (Bardet-Biedl syndrome 1)
- BBS10 (Bardet-Biedl syndrome 10)
- BBS12 (Bardet-Biedl syndrome 12)
- BBS2 (Bardet-Biedl syndrome 2)
- BBS4 (Bardet-Biedl syndrome 4)
- BBS5 (Bardet-Biedl syndrome 5)
- BBS7 (Bardet-Biedl syndrome 7)
- BBS9 (Bardet-Biedl syndrome 9)
- BCOR (BCL6 corepressor)
- BUB1 (BUB1 mitotic checkpoint serine/threonine kinase)
- BUB1B (BUB1 mitotic checkpoint serine/threonine kinase B)
- BUB3 (BUB3 mitotic checkpoint protein)
- CARD9 (caspase recruitment domain family member 9)
- CEP290 (centrosomal protein 290)
- CEP57 (centrosomal protein 57)
- CHRM3 (cholinergic receptor muscarinic 3)
- CLEC7A (C-type lectin domain containing 7A)
- COL3A1 (collagen type III alpha 1 chain)
- COL7A1 (collagen type VII alpha 1 chain)
- CYP11B1 (cytochrome P450 family 11 subfamily B member 1)
- DHCR7 (7-dehydrocholesterol reductase)
- FGFR2 (fibroblast growth factor receptor 2)
- FH (fumarate hydratase)
- FRAS1 (Fraser extracellular matrix complex subunit 1)
- FREM1 (FRAS1 related extracellular matrix 1)
- FREM2 (FRAS1 related extracellular matrix 2)
- GATA3 (GATA binding protein 3)
- GRIP1 (glutamate receptor interacting protein 1)
- HOXA13 (homeobox A13)
- HYLS1 (HYLS1 centriolar and ciliogenesis associated)
- IFT27 (intraflagellar transport 27)
- IL10RB (interleukin 10 receptor subunit beta)
- IL17F (interleukin 17F)
- IL17RA (interleukin 17 receptor A)
- IRF6 (interferon regulatory factor 6)
- ITGA8 (integrin subunit alpha 8)
- KIF7 (kinesin family member 7)
- LZTFL1 (leucine zipper transcription factor like 1)
- MKKS (MKKS centrosomal shuttling protein)
- MKS1 (MKS transition zone complex subunit 1)
- MNX1 (motor neuron and pancreas homeobox 1)
- PAX2 (paired box 2)
- PAX3 (paired box 3)
- POR (cytochrome p450 oxidoreductase)
- RECQL4 (RecQ like helicase 4)
- RET (ret proto-oncogene)
- SALL1 (spalt like transcription factor 1)
- SALL4 (spalt like transcription factor 4)
- SOX18 (SRY-box transcription factor 18)
- SOX9 (SRY-box transcription factor 9)
- SRD5A2 (steroid 5 alpha-reductase 2)
- SRY (sex determining region Y)
- STAT1 (signal transducer and activator of transcription 1)
- TBX3 (T-box transcription factor 3)
- TNXB (tenascin XB)
- TP63 (tumor protein p63)
- TRAF3IP2 (TRAF3 interacting protein 2)
- TRIM32 (tripartite motif containing 32)
- TTC8 (tetratricopeptide repeat domain 8)
- UBR1 (ubiquitin protein ligase E3 component n-recognin 1)
- WDPCP (WD repeat containing planar cell polarity effector)
- WNT3 (Wnt family member 3)
- WNT4 (Wnt family member 4)
- WT1 (WT1 transcription factor)
